advanced sleep phase syndrome 2
Caenorhabditis elegans, Alliance of Genome Resources disease annotations

An advanced sleep phase syndrome that has material basis in heterozygous mutation in the CSNK1D gene on chromosome 17q25.

Identifier: DOID:0110012
Synonyms: familial advanced sleep phase syndrome 2; FASPS2
Parent terms: is a advanced sleep phase syndrome
Evidence codes: IEA electronic annotation

Associated genes (1):
- kin-20 (Casein kinase I isoform delta): implicated via orthology, IEA based on CSNK1D (Hsa)
